Gene set: MP_ABNORMAL_BASAL_GANGLION_MORPHOLOGY
Species: Mus musculus
Database: MSigDB 2026.2.Mm, Mammalian Phenotype Ontology
Description: any structural anomaly of any of a group of nuclei associated with the ability to carry out willed movements, including the caudate, putamen, nucleus accumbens, globus pallidus, substantia nigra, and subthalamic nucleus
Exact source: MP:0006007

Members (113):
- Llgl1 (LLGL1 scribble cell polarity complex component)
- Sox1 (SRY (sex determining region Y)-box 1)
- Dscam (DS cell adhesion molecule)
- Vangl2 (VANGL planar cell polarity 2)
- Kcnj6 (potassium inwardly-rectifying channel, subfamily J, member 6)
- Zfp503 (zinc finger protein 503)
- Ppp4c (protein phosphatase 4, catalytic subunit)
- Bdnf (brain derived neurotrophic factor)
- Pla2g6 (phospholipase A2, group VI)
- Manba (mannosidase, beta A, lysosomal)
- Fuz (fuzzy planar cell polarity protein)
- Bbs2 (Bardet-Biedl syndrome 2)
- Celsr3 (cadherin, EGF LAG seven-pass G-type receptor 3)
- Jakmip1 (janus kinase and microtubule interacting protein 1)
- Bbs4 (Bardet-Biedl syndrome 4)
- 1600014C10Rik (RIKEN cDNA 1600014C10 gene)
- Lhx2 (LIM homeobox protein 2)
- Nsmf (NMDA receptor synaptonuclear signaling and neuronal migration factor)
- Ebf1 (early B cell factor 1)
- Qki (quaking, KH domain containing RNA binding)
- Ireb2 (iron responsive element binding protein 2)
- Il6 (interleukin 6)
- Zfp597 (zinc finger protein 597)
- Id4 (inhibitor of DNA binding 4)
- Cntnap4 (contactin associated protein-like 4)
- Ngf (nerve growth factor)
- Aqp4 (aquaporin 4)
- Prickle1 (prickle planar cell polarity protein 1)
- Trim67 (tripartite motif-containing 67)
- Wasf1 (WASP family, member 1)
- Vps35 (VPS35 retromer complex component)
- Sp9 (trans-acting transcription factor 9)
- Trappc9 (trafficking protein particle complex 9)
- Cln3 (CLN3 lysosomal/endosomal transmembrane protein, battenin)
- Dlgap3 (DLG associated protein 3)
- Prkn (parkin RBR E3 ubiquitin protein ligase)
- Tubb3 (tubulin, beta 3 class III)
- Dlg4 (discs large MAGUK scaffold protein 4)
- Cdk5r1 (cyclin dependent kinase 5, regulatory subunit 1)
- Casp6 (caspase 6)
- Zranb1 (zinc finger, RAN-binding domain containing 1)
- Bicd2 (BICD cargo adaptor 2)
- Pdzd8 (PDZ domain containing 8)
- Rfx4 (regulatory factor X, 4 (influences HLA class II expression))
- Gpr6 (G protein-coupled receptor 6)
- Plxnb2 (plexin B2)
- Slc25a12 (solute carrier family 25 (mitochondrial carrier, Aralar), member 12)
- Park7 (Parkinson disease (autosomal recessive, early onset) 7)
- Zdhhc13 (zinc finger, DHHC domain containing 13)
- Zswim6 (zinc finger SWIM-type containing 6)
- Hyou1 (hypoxia up-regulated 1)
- Gpr37 (G protein-coupled receptor 37)
- Nr4a2 (nuclear receptor subfamily 4, group A, member 2)
- Ctnnb1 (catenin beta 1)
- Sh3kbp1 (SH3-domain kinase binding protein 1)
- Ocln (occludin)
- Gba1 (glucosylceramidase beta 1)
- Reln (reelin)
- Tuba1a (tubulin, alpha 1A)
- Bbs7 (Bardet-Biedl syndrome 7)
- Zic3 (zinc finger protein of the cerebellum 3)
- Gsx2 (GS homeobox 2)
- Foxc1 (forkhead box C1)
- Cbarp (calcium channel, voltage-dependent, beta subunit associated regulatory protein)
- Rab10 (RAB10, member RAS oncogene family)
- Gprin3 (GPRIN family member 3)
- Chmp1a (charged multivesicular body protein 1A)
- Tor1a (torsin family 1, member A (torsin A))
- Adh7 (alcohol dehydrogenase 7 (class IV), mu or sigma polypeptide)
- Esr2 (estrogen receptor 2 (beta))
- Htt (huntingtin)
- Arl6 (ADP-ribosylation factor-like 6)
- Phf8 (PHD finger protein 8)
- Zic5 (zinc finger protein of the cerebellum 5)
- Mkks (McKusick-Kaufman syndrome)
- Clock (clock circadian regulator)
- Vps13a (vacuolar protein sorting 13A)
- Lhx8 (LIM homeobox protein 8)
- Rxrg (retinoid X receptor gamma)
- Svbp (small vasohibin binding protein)
- Shank3 (SH3 and multiple ankyrin repeat domains 3)
- Bbs1 (Bardet-Biedl syndrome 1)
- Lig4 (ligase IV, DNA, ATP-dependent)
- Spp1 (secreted phosphoprotein 1)
- Foxg1 (forkhead box G1)
- Tubb2b (tubulin, beta 2B class IIB)
- Cep55 (centrosomal protein 55)
- Slc9a6 (solute carrier family 9 (sodium/hydrogen exchanger), member 6)
- Zdhhc17 (zinc finger, DHHC domain containing 17)
- Man2b1 (mannosidase 2, alpha B1)
- Fzd3 (frizzled class receptor 3)
- Pitx3 (paired-like homeodomain transcription factor 3)
- Nr2f1 (nuclear receptor subfamily 2, group F, member 1)
- Arx (aristaless related homeobox)
- Cd81 (CD81 antigen)
- Tmem67 (transmembrane protein 67)
- Gt(ROSA)26Sor (gene trap ROSA 26, Philippe Soriano)
- Lrrk2 (leucine-rich repeat kinase 2)
- Pfn2 (profilin 2)
- Echs1 (enoyl Coenzyme A hydratase, short chain, 1, mitochondrial)
- Ppargc1a (peroxisome proliferative activated receptor, gamma, coactivator 1 alpha)
- Serac1 (serine active site containing 1)
- Hsf1 (heat shock factor 1)
- Hipk2 (homeodomain interacting protein kinase 2)
- Drd1 (dopamine receptor D1)
- Ppm1l (protein phosphatase 1 (formerly 2C)-like)
- Lynx1 (Ly6/neurotoxin 1)
- Slitrk5 (SLIT and NTRK-like family, member 5)
- Xrcc6 (X-ray repair cross complementing 6)
- Htra2 (HtrA serine peptidase 2)
- Hdc (histidine decarboxylase)
- Slc20a2 (solute carrier family 20, member 2)
- Dclk3 (doublecortin-like kinase 3)
